Organism: Homo sapiens
Source: Enrichr library Orphanet Augmented 2021
Set type: genes associated with a disease
Resource: http://www.orphadata.org/

Genes (101):
ABL1, ACACA, AFF4, ALMS1, ALS2, ANKRD17, AP3D1, ARHGAP35, ATP2A2, BAZ1B, BLTP2, CAMSAP1, CAND1, CANX, CAPRIN1, CHD4, CHD6, CHD8, CKAP5, CLASP1, CLTC, CNOT1, DDX42, DROSHA, DYNC1H1,
DYNC1LI2, ECPAS, EEF2, EIF2AK4, EIF3A, ERC1, GBF1, GCN1, GIGYF2, GPR107, GTF2I, GTF3C1, GTF3C4, HDLBP, HECTD1, HERC2, HUWE1, ICE1, IPO5, IPO7, IPO9, KDM4A, KPNB1, LARP1, MAP4,
MEGF8, MIB1, MPRIP, MTNAP1, MTOR, MYH10, NFE2L1, NUCKS1, OCRL, PANK3, PARG, POLR1A, PRKDC, PRPF8, PRR14L, PRRC2B, PUM1, QSER1, RABEP1, RALGAPB, RANBP2, RBM12, SCAF8, SETD5, SMARCAD1,
SMG6, SPECC1L, SPTAN1, SUPT6H, TAOK1, TASOR2, TCAF1, TCF20, THRAP3, TNRC6A, TP53BP1, TRIO, TRIP12, TRRAP, UBR4, UBR5, UGGT1, USP22, USP9X, YEATS2, YLPM1, ZC3H7B, ZFYVE9, ZKSCAN2, ZMYM4,
ZNF609

Gene set: SPECC1L-related hypertelorism syndrome ORPHA:1519
